# paracetamol pharmacokinetics pathway

Organism: Rattus norvegicus
Source: Rat Genome Database Pathway Ontology annotations
Evidence codes: ISO sequence orthology; TAS traceable author statement

The pathway of processing - absorption, distribution, metabolism or elimination - of paracetamol, a widely used analgesic known as acetaminophen. Genetic variations can result in changes in the availability of the drug.

Genes annotated directly (8):
- Abcg2 (ATP binding cassette subfamily G member 2): TAS PMID:23462933; ISO from SMPDB
- Abcc4 (ATP binding cassette subfamily C member 4): TAS PMID:23462933; ISO from SMPDB
- Abcc3 (ATP binding cassette subfamily C member 3): TAS PMID:23462933
- Ugt1a6a (UDP glucuronosyltransferase family 1 member A6a): ISO from SMPDB; ISO PMID:23462933
- Ugt1a1 (UDP glucuronosyltransferase family 1 member A1): ISO from SMPDB; ISO PMID:23462933
- Abcc2 (ATP binding cassette subfamily C member 2): TAS PMID:23462933
- Sult1e1 (sulfotransferase family 1E member 1): ISO from SMPDB; ISO PMID:23462933
- Cyp2e1 (cytochrome P450, family 2, subfamily e, polypeptide 1): ISO from SMPDB; ISO PMID:23462933

Genes annotated directly: ISO from SMPDB (21):
Abcb1a Abcc1 Abcc5 Cyp1a2 Cyp2d4 Cyp3a2 Dnajb11 Erp29 Gstp1 Gstt1 Hsp90b1 Hspa5 Hyou1 Pdia2 Pdia4 Pdia6 Ppib Sdf2l1 Sult1a1 Sult2a1 Ugt1a9

Identifier: PW:0001525
Synonyms: acetaminophen pharmacokinetics pathway
Parent terms: is a paracetamol drug pathway
